Organism: Homo sapiens
Source: Harmonizome dataset GO Biological Process Annotations 2023
Set type: biological process
Association: gene-biological process associations from curated gene annotations
Measurement: association by literature curation

Genes (7):
- ADRA2A (adrenoceptor alpha 2A)
- ADRA2B (adrenoceptor alpha 2B)
- ADRA2C (adrenoceptor alpha 2C)
- FFAR3 (free fatty acid receptor 3)
- HRH3 (histamine receptor H3)
- KCNB1 (potassium voltage-gated channel subfamily B member 1)
- STX1A (syntaxin 1A)

Gene set: regulation of norepinephrine secretion
Any process that modulates the frequency, rate or extent of the regulated release of norepinephrine. (Gene Ontology, GO_0014061)
Link: http://amigo.geneontology.org/amigo/term/GO_0014061
